GO term: regulation of sister chromatid segregation
Species: Canis lupus familiaris
Database: Gene Ontology annotations
Description: Any process that modulates the frequency, rate or extent of sister chromatid segregation.
Identifier: GO:0033045
Parent terms: is a regulation of chromosome organization; is a regulation of chromosome segregation
Regulates: regulates sister chromatid segregation
Child terms with annotated genes: negative regulation of sister chromatid segregation (26); regulation of mitotic sister chromatid segregation (36); metaphase/anaphase transition of cell cycle (5); regulation of metaphase/anaphase transition of cell cycle (48)
Aspect: biological process
Evidence codes: IBA biological aspect of ancestor; IEA electronic annotation

Genes annotated directly (2):
- BUB1B (BUB1 mitotic checkpoint serine/threonine kinase B): involved in, IEA
- RMI2 (RecQ mediated genome instability 2): involved in, IBA; IEA

Further genes annotated to more specific terms (53):
- GEN1 (GEN1 Holliday junction 5' flap endonuclease)
- FBXO5 (F-box protein 5)
- TRIP13 (thyroid hormone receptor interactor 13)
- CENPE (centromere protein E)
- ZWINT (ZW10 interacting kinetochore protein)
- SPDL1 (spindle apparatus coiled-coil protein 1)
- BUB1 (BUB1 mitotic checkpoint serine/threonine kinase)
- A0A8I3P4A2
- XRCC3 (X-ray repair cross complementing 3)
- TTK (TTK protein kinase)
- USP44 (ubiquitin specific peptidase 44)
- ZNF207 (zinc finger protein 207)
- CDC16 (cell division cycle 16)
- A0A8I3NFQ4
- UBE2C (ubiquitin conjugating enzyme E2 C)
- CDC20 (cell division cycle 20)
- IK (IK cytokine)
- BIRC5 (baculoviral IAP repeat containing 5)
- CDK5RAP2 (CDK5 regulatory subunit associated protein 2)
- KLHL22 (kelch like family member 22)
- ANAPC15 (anaphase promoting complex subunit 15)
- ATM (ATM serine/threonine kinase)
- HECW2 (HECT, C2 and WW domain containing E3 ubiquitin protein ligase 2)
- ANAPC7 (anaphase promoting complex subunit 7)
- MAD2L1 (mitotic arrest deficient 2 like 1)
- MAPK15 (mitogen-activated protein kinase 15)
- ANAPC11 (anaphase promoting complex subunit 11)
- ANAPC5 (anaphase promoting complex subunit 5)
- RAD21 (RAD21 cohesin complex component)
- CDK1 (cyclin dependent kinase 1)
- LOC100684931
- LOC100687713 (BUB3-interacting and GLEBS motif-containing protein ZNF207)
- MAD1L1 (mitotic arrest deficient 1 like 1)
- SKA3 (spindle and kinetochore associated complex subunit 3)
- ANAPC1 (anaphase promoting complex subunit 1)
- CHFR (checkpoint with forkhead and ring finger domains)
- NUMA1 (nuclear mitotic apparatus protein 1)
- HASPIN (histone H3 associated protein kinase)
- LCMT1 (leucine carboxyl methyltransferase 1)
- CDC23 (cell division cycle 23)
- CDC27 (cell division cycle 27)
- ZWILCH (zwilch kinetochore protein)
- KNTC1 (kinetochore associated 1)
- ANAPC2 (anaphase promoting complex subunit 2)
- MOS (MOS proto-oncogene, serine/threonine kinase)
- MAD2L1BP (MAD2L1 binding protein)
- PLK1 (polo like kinase 1)
- NEK6 (NIMA related kinase 6)
- ANAPC4 (anaphase promoting complex subunit 4)
- NDC80 (NDC80 kinetochore complex component)
- TPR (translocated promoter region, nuclear basket protein)
- TEX14 (testis expressed 14, intercellular bridge forming factor)
- ZW10 (zw10 kinetochore protein)
